L-glutamine transmembrane transporter activity
Bos taurus, Gene Ontology annotations

Enables the transfer of L-glutamine from one side of a membrane to the other. L-glutamine is 2-amino-4-carbamoylbutanoic acid.

Identifier: GO:0015186
Parent terms: is a neutral L-amino acid transmembrane transporter activity; is a L-amino acid transmembrane transporter activity
Child terms with annotated genes: L-glutamine, sodium:proton antiporter activity (1); L-glutamine:sodium symporter activity (1)
Aspect: molecular function
Evidence codes: IBA biological aspect of ancestor; IEA electronic annotation; ISS sequence or structural similarity

Genes annotated directly (8):
- SLC38A1 (solute carrier family 38 member 1): enables, IBA; IEA
- SLC38A5 (solute carrier family 38 member 5): enables, IBA
- SLC38A7 (solute carrier family 38 member 7): enables, IBA
- SLC1A5 (solute carrier family 1 member 5): enables, ISS; IEA
- SLC38A9 (solute carrier family 38 member 9): enables, IEA
- SLC38A2 (solute carrier family 38 member 2): enables, ISS; IBA; IEA
- SLC38A3 (solute carrier family 38 member 3): enables, IBA
- SLC38A6 (solute carrier family 38 member 6): enables, IEA
